ceramide metabolic process
Saccharomyces cerevisiae S288C, Gene Ontology annotations

The chemical reactions and pathways involving ceramides, any N-acylated sphingoid.

Identifier: GO:0006672
Synonyms: ceramide metabolism
Parent terms: is a sphingolipid metabolic process
Child terms with annotated genes: ceramide biosynthetic process (9); ceramide catabolic process (2)
Aspect: biological process
Evidence codes: IBA biological aspect of ancestor; IDA direct assay; IEA electronic annotation; IMP mutant phenotype

Genes annotated directly (6):
- ORM2 (sphingolipid homeostasis protein ORM2): involved in, IBA
- LRO1 (phospholipid:diacylglycerol acyltransferase): involved in, IDA PMID:22738231; IMP PMID:22738231
- YPC1 (phytoceramidase): involved in, IEA
- DGA1 (diacylglycerol O-acyltransferase): involved in, IDA PMID:22738231; IMP PMID:22738231
- YDC1 (alkaline dihydroceramidase): involved in, IEA
- ORM1 (sphingolipid homeostasis protein ORM1): involved in, IBA

Further genes annotated to more specific terms (7):
LCB2, LAG1, LAC1, ISC1, LIP1, SCS7, LCB1
